Organism: Homo sapiens
Source: Enrichr library Azimuth Cell Types 2021
Set type: marker genes of a cell type
Resource: https://azimuth.hubmapconsortium.org/

Genes (10):
ARPP21, CPE, DEFB108B, NR2F2, PCDH18, SLC10A4, SST, SYNPR, SYT10, THSD7A

Gene list: SST+ DEFB108B+ Layer 1 GABAergic Neuron CL0000617
